Organism: Caenorhabditis elegans
Source: Alliance of Genome Resources curated wild-type expression

Genes expressed here (18):
- cye-1 (G1/S-specific cyclin-E): (Nematoda Life Stage, immunohistochemistry) PMID:12606285
- nhr-168 (Nuclear Hormone Receptor family): (Nematoda Life Stage, in situ reporter) PMID:11997343
- cam-1 (Tyrosine-protein kinase receptor cam-1): (Nematoda Life Stage, in situ reporter) PMID:10476968
- daf-3 (Smad protein daf-3): (Nematoda Life Stage, in situ reporter) PMID:9334330
- cki-1 (Cyclin-dependent kinase inhibitor 1): (Nematoda Life Stage, in situ reporter) PMID:9716524
- hbl-1 (C2H2-type domain-containing protein;Hunchback-like protein): (Nematoda Life Stage, in situ reporter) PMID:9917360
- peb-1 (FLYWCH-type zinc finger-containing protein peb-1): (Nematoda Life Stage, immunohistochemistry) PMID:15581870
- dpy-19 (C-mannosyltransferase dpy-19): (Nematoda Life Stage, in situ reporter) PMID:11023868
- scc-1 (Sister chromatid cohesion protein 1): (Nematoda Life Stage, immunohistochemistry) PMID:12808038
- rnt-1 (Runt-related transcription factor rnt-1): (Nematoda Life Stage, in situ reporter) PMID:16236764
- egl-18 (Putative transcription factor egl-18): (Nematoda Life Stage, in situ reporter) PMID:23633508
- cdh-3 (Cadherin-3): (Nematoda Life Stage, in situ reporter) PMID:9012534
- ceh-16 (Homeobox protein engrailed-like ceh-16): (Nematoda Life Stage, in situ reporter) PMID:15659483
- plx-1 (Sema domain-containing protein): (Nematoda Life Stage, in situ reporter) PMID:11959816
- lin-22 (Helix-loop-helix protein lin-22): (L2 larva Ce, RNA in situ) PMID:29108019
- lin-14 (Protein lin-14): (Nematoda Life Stage, immunohistochemistry) PMID:2922060; (Nematoda Life Stage, immunohistochemistry) PMID:1916265
- ceh-20 (Homeobox protein ceh-20): (Nematoda Life Stage, in situ reporter) PMID:15750187
- nhr-25 (Nuclear hormone receptor family member nhr-25): (Nematoda Life Stage, in situ reporter) PMID:10772806

Structure: V2L
Seam hypodermal cell, postembryonic blast cell
Identifier: WBbt:0004902
Parent terms: is a seam cell; is a V cell
